# septate junction (GO:0005918)

Organism: Mus musculus
Source: miEAA, GO Annotations indirect mature

microRNAs (2):
mmu-miR-15a-5p, mmu-miR-541-5p
